Organism: Rattus norvegicus
Source: Alliance of Genome Resources disease annotations
Evidence codes: IEA electronic annotation

Associated genes (1):
- Rdh8 (retinol dehydrogenase 8): implicated via orthology, IEA based on RDH8 (Hsa)

Disease: Stargardt disease 5
A stargardt disease that is characterized by onset of macular dystrophy in the fifth decade of life, with mildly reduced visual acuity and normal amplitudes on electroretinography and has material basis in homozygous mutation in the RDH8 gene on chromosome 19p13.
Identifier: DOID:0061240
Synonyms: STGD5
Parent terms: is a autosomal recessive disease; is a Stargardt disease
